TRAF7-associated heart defect-digital anomalies-facial dysmorphism-motor and speech delay syndrome
Homo sapiens, Orphanet rare diseases and associated genes

A rare multiple congenital anomalies/dysmorphic syndrome characterized by global developmental delay or regression, variable congenital heart defects (such as patent ductus arteriosus, atrial or ventricular septal defects, and double outlet right ventricle, among others), and dysmorphic features (including ptosis, epicanthal folds, abnormally set/dysplastic ears, low hairline or excess nuchal skin, wide-spaced/inverted nipples, umbilical hernia or diastasis recti, and digital anomalies). Additional variable manifestations are hyper- or hypotonia, seizures, hearing loss, cortical blindness, and optic atrophy. Brain imaging may show cerebral and cerebellar atrophy and hydrocephalus.

Identifier: ORPHA:592570
Parent terms: is a Rare syndrome with cardiac malformations; is a Other syndrome with a central nervous system malformation as a major feature; is a Multiple congenital anomalies/dysmorphic syndrome-intellectual disability; is a Syndrome with limb malformations as a major feature; is a Genetic syndrome with a central nervous system malformation as a major feature; is a Genetic multiple congenital anomalies/dysmorphic syndrome-intellectual disability; is a Genetic syndrome with limb malformations as a major feature

Associated genes (1):
- TRAF7 (TNF receptor associated factor 7): disease-causing germline mutation(s), PMID:29961569
